regulation of centriole-centriole cohesion
Caenorhabditis elegans, Gene Ontology annotations

Any process that modulates the extent to which the two centrioles within a centrosome remain tightly paired; may be mediated by the assembly and disassembly of a proteinaceous linker.

Identifier: GO:0030997
Parent terms: is a regulation of cell cycle process; part of centrosome cycle
Regulates: regulates centriole-centriole cohesion
Aspect: biological process
Evidence codes: IGI genetic interaction; IMP mutant phenotype

Genes annotated directly (5):
- htp-2 (HORMA domain-containing protein): involved in, IGI with htp-1 (happens during male meiosis II) PMID:23401519
- htp-1 (HORMA domain-containing protein): involved in, IGI with htp-2 (happens during male meiosis II) PMID:23401519
- rec-8 (Meiotic recombination protein rec-8): involved in, IMP (happens during male meiosis II) PMID:23401519
- him-3 (HORMA domain-containing protein): involved in, IMP (happens during male meiosis II) PMID:23401519
- sep-1 (Separin homolog sep-1): involved in, IMP (happens during male meiosis II) PMID:23401519
